# Gastrointestinal infarctions

Organism: Homo sapiens
Source: DisGeNET, all sources
Class: Finding

Score 0.1 to 0.3 (10):
COL3A1 F5 HLA-B IL12B JAK2 MEFV STK11 MLX TEK PTPN22

UMLS: C3152231
